microRNA set: TMEM25
Species: Homo sapiens
Database: miEAA, miRTarBase mature

microRNAs (4):
hsa-miR-1226-3p, hsa-miR-335-5p, hsa-miR-375-3p, hsa-miR-636
